Structure: head sensillum
Species: Drosophila melanogaster
Database: Alliance of Genome Resources curated wild-type expression
Description: Any sensillum (FBbt:00007152) that is part of some head (FBbt:00000004).
Identifier: FBbt:00004114
Parent terms: is a sensillum; part of head
Child terms with annotated genes: labial sensillum (73); adult head sensillum (355); embryonic/larval head sensillum (104)
Further genes annotated only to more specific terms: 414

Genes expressed here (2):
- Optix (optix): (embryonic stage, RNA in situ) PMID:10381573
- pros (prospero): (adult stage, in situ reporter) PMID:9592110
